Organism: Homo sapiens
Source: miEAA, NPInter mature

microRNAs (9):
- hsa-miR-145-3p
- hsa-miR-15b-5p
- hsa-miR-16-1-3p
- hsa-miR-195-3p
- hsa-miR-338-3p
- hsa-miR-424-5p
- hsa-miR-497-3p
- hsa-miR-503-3p
- hsa-miR-5195-3p

microRNA set: RABGGTA
